# sarcoplasmic reticulum calcium ion transport

Organism: Mus musculus
Source: miEAA, miRPathDB GO Biological process mature

microRNAs (1):
mmu-miR-211-5p
